Gene list: PMC7394334-12859 2018 2395 MOESM4 ESM.xlsx-Sheet2-1595 Genes Included In Single Gene Perturbations From GEO Up
Species: Homo sapiens
Database: Enrichr library Rummagene signatures
Study: PMC7394334
Set type: gene sets mined from supplementary tables of open-access papers
Resource: https://rummagene.com/

Labelled up (898):
AATF, ABCD1, ABCD3, ABCF1, ABL1, ACADVL, ACTC1, ACTG1, ACTL6A, ADAMTS1, ADRB1, AGO1, AGR2, AGXT, AKAP12, ALAS2, ALDH1A3, ALDH1B1, ALK, ALKAL2, ALOX5AP, AMER1, ANGPT1, APOC1, APOC3,
APP, AQP11, AR, ARC, ARF1, ARHGAP21, ARHGAP29, ARHGDIA, ARHGDIB, ARID1A, ARRB1, ASB17, ATM, ATP1B3, ATP2A1, ATP2A3, ATP2B1, ATP5MC1, ATP5MC3, ATP6V0C, ATR, ATRAID, AURKAIP1, AUTS2, AVPI1,
AXL, B2M, B3GNT7, B4GALT6, BAHD1, BAP1, BATF, BCAR1, BCAS2, BCL3, BCL6, BCOR, BIRC8, BLNK, BMAL2, BMI1, BMS1, BNIP3, BRAF, BRCA1, BRD4, BRMS1, BST1, BST2, BUD31,
CABIN1, CAPN7, CASP2, CAT, CAVIN3, CAVIN4, CBFA2T3, CBFB, CCAR2, CCDC146, CCDC34, CCDC47, CCDC91, CCL18, CCL3, CCL3L1, CCL3L3, CCL7, CCN1, CCND1, CCT6A, CCT7, CD24, CD300LD, CD44,
CD96, CDC73, CDH1, CDH11, CDK19, CDK4, CDK8, CDK9, CEBPA, CEBPD, CEBPG, CFAP20, CFAP210, CFAP45, CFTR, CHCHD1, CHCHD10, CHCHD2, CHCHD2P9, CHCHD3, CHCHD7, CHEK1, CHEK2, CHMP2B, CHRNA1,
CHRNA9, CHRNB1, CHSY1, CIITA, CITED1, CLDN1, CLDN5, CLDN7, CLEC1B, CLN3, CLOCK, CNN2, CNNM1, COCH, COL5A2, COL8A2, COLEC10, COMMD3-BMI1, COMMD5, COP1, COX7A1, COX7A2, COX7A2P2, CPSF6, CPXM1,
CREB1, CREBBP, CRMP1, CSNK1G2, CST3, CTNNAL1, CTNNB1, CTSH, CTTNBP2NL, CXCL5, CXCL6, CXCR4, CXCR6, CYP24A1, CYP51A1, CYTH2, CYTL1, DAD1, DBX1, DCAF1, DCAF11, DCSTAMP, DCT, DCTN1, DCTN2,
DCTN3, DCTN5, DDIT4, DDR1, DDX1, DDX21, DEGS1, DENND2D, DENND4B, DHTKD1, DIP2B, DLX4, DMKN, DNAJB1, DNAJC22, DNMT1, DNMT3B, DOCK4, DOT1L, DPP3, DROSHA, DSTN, DTX1, DUS4L, DYNLRB1,
DYNLT1, DYNLT2B, E2F1, E2F6, EDNRB, EFNA1, EGFR, EGR3, EGR4, EHMT1, EHMT2, EIF1AX, EIF1AY, EIF3D, EIF3E, EIF3F, EIF4A2, EIF4A3, ELK1, ENPP2, EOMES, EP300, EPAS1, EPCAM, EPHA4,
EPHB2, EPHX1, ERBB2, ERBB3, ERG, ERO1A, ESR1, ESRRA, ETS1, ETS2, EVA1C, EWSR1, EZH2, EZR, FAM167A, FANCD2, FBLN2, FBLN5, FBXL12, FBXO5, FBXO7, FEM1C, FGFR1, FGFR3, FH,
FHL1, FKBP10, FKTN, FLI1, FLNB, FMR1, FOLH1, FOLH1B, FOXA1, FOXJ1, FOXL2, FOXM1, FOXO3, FOXP1, FOXP3, FTO, GAPDH, GATA3, GCG, GFOD2, GK5, GLI1, GLRX5, GM2A, GNAI1,
GNAZ, GON4L, GPLD1, GREM1, GRN, GSK3A, GSK3B, GTF2B, GZMK, H2AZ1, H2BC13, H3-3A, H3-5, H4C1, H4C11, H4C12, H4C13, H4C14, H4C15, H4C16, H4C2, H4C3, H4C4, H4C5, H4C6,
H4C8, H4C9, HAAO, HACD2, HAUS1, HCFC1R1, HCK, HCST, HDAC1, HDAC2, HDAC9, HECTD2, HEMGN, HHIPL2, HHLA1, HIF1A, HIPK2, HIRA, HLF, HMG20A, HMGA2, HMGB1, HMGN5, HNF1A, HNF1B,
HNF4A, HNRNPA1, HNRNPA1L2, HNRNPA1L3, HNRNPU, HOXA9, HS3ST2, HSD17B11, HSF1, HSH2D, HSP90AB1, HSP90AB3P, HSPA1A, HSPA8, IDH2, IDH3A, IFITM1, IFITM3, IFNAR1, IFNL1, IFNL2, IFNL3, IGF1, IGF1R, IGF2BP2,
IGF2BP3, IKBKB, IKZF1, IKZF3, IL11, IL13RA1, IL1B, IL2, IL33R, IL6, INSM1, INSR, IPMK, IRAG2, IRF1, IRF3, IRF4, IRF5, IRF7, IRF8, IRF9, IRS4, IRX5, ISG20, ISY1,
ISY1-RAB43, ITGAM, ITGB2, ITK, JAG1, JAK1, JAK2, JUND, KCTD12, KDELR3, KDM1B, KDM2B, KDM3A, KDM4C, KDM5A, KDM6B, KDR, KIF2B, KIT, KITLG, KLF13, KLF2, KLF4, KLF5, KMT2A,
KMT2D, KRAS, KRT33A, KRT77, KRT80, LAIR1, LAIR2, LAMC2, LAMP3, LBP, LEF1, LEPROT, LGALS3BP, LGI1, LIG1, LILRA5, LIMCH1, LITAF, LLGL1, LMNA, LMO3, LONRF1, LOX, LOXL2, LPL,
LRIF1, LRIG2, LRP10, LRP11, LRRK2, LSM14B, LSP1, LSS, MAB21L2, MAML1, MAP3K1, MAP3K7, MAP4K5, MAP7D1, MAPK1, MAPK3, MAPK7, MAPRE2, MAT2A, MAT2B, MBL2, MBOAT2, MCAM, MCM3AP, MDFIC,
MECOM, MECP2, MED1, MED12, MED19, MELK, MIF, MKRN3, MLPH, MMADHC, MMP7, MRPS27, MS4A1, MSN, MSX1, MTCH1, MTDH, MTFP1, MTRF1, MUC1, MYB, MYH11, MYLK3, MYO9B, NANOG,
NANOGP1, NANOGP8, NASP, NBR1, NCKAP1, NCOA1, NCOR2, NCSTN, NDRG2, NDUFA1, NDUFV3, NELFE, NET1, NEUROG1, NEXN, NFE2L1, NFE2L2, NFKB1, NFKB2, NFXL1, NFYC, NLRP3, NME1-NME2, NME2, NME2P1,
NOD2, NOL8, NOP58, NOSIP, NOTCH1, NOTCH3, NPM1, NPPA, NPTN, NPTX1, NR1D1, NR1I2, NR2C2, NR2F2, NR3C1, NR3C2, NR4A2, NR5A2, NRAS, NRGN, NRK, NSD2, NT5DC2, NT5E, NTRK3,
NUP107, NUPR1, OGT, OLR1, OPTN, ORM1, ORM2, OSTC, OTC, OTUB1, OTX2, OXCT1, P4HB, PADI4, PALMD, PARK7, PARP2, PAX3, PAX5, PBLD, PBRM1, PBXIP1, PCDH1, PCDH12, PCGF2,
PCNA, PCNP, PCOLCE2, PDCD10, PDE1C, PDE5A, PDGFRA, PDGFRB, PDGFRL, PDIA3, PDPN, PERP, PFDN2, PFKL, PGM2, PGRMC1, PI16, PIAS1, PIK3C2A, PIK3CA, PIK3CD, PIN1, PIR, PKHD1L1, PLA2G12A,
PLAAT5, PLAG1, PLEKHH1, PLK1, PMP22, PNLIP, PNMA8A, POC1B, POLB, POLI, POLR2G, POLR2L, POLR2M, POU1F1, POU2F1, POU3F3, POU5F1, POU5F1B, PPARA, PPARGC1A, PPIB, PPM1N, PPME1, PPP2R1B, PPRC1,
PRADC1, PRKN, PRLH, PROC, PRR5L, PRSS1, PRSS2, PRSS3, PRSS3P2, PSCA, PSIP1, PSMB9, PTEN, PTGS2, PTHLH, PTK7, PTMS, PTPN1, PTPRC, PUF60, PURA, RAB12, RAB13, RAB15, RAB6A,
RAB6C, RAB6D, RAD21, RAF1, RAP1A, RARA, RARRES1, RASGRF1, RASGRP3, RB1, RBBP8, RBM3, RBM7, RBMX, RBP2, RECK, RELA, RESP18, REST, RET, RND3, RNF10, RNF14, RNF17, RNF185,
RNF2, RNF40, RPIA, RPL23A, RPL35A, RPS24, RPS3A, RPS4X, RRM1, RRM2, RRM2B, RRP1B, RSPH9, RSRP1, RUNX1, RXRA, S100PBP, SALL4, SASH1, SCARA5, SCARB1, SCARB2, SCG2, SCGB2A1, SCGB2A2,
SCML2, SCNN1G, SCYL1, SCYL2, SDC1, SDC3, SEC23A, SEL1L3, SELENBP1, SELENOT, SELP, SEPTIN7, SEPTIN9, SERF2, SERPINI1, SFPQ, SFR1, SH2D4A, SH3KBP1, SHCBP1, SHISA5, SIN3A, SINHCAF, SIRT1, SIRT6,
SKIC3, SLC1A3, SLC1A5, SLC24A4, SLC25A24, SLC25A5, SLC44A2, SLC47A1, SLC47A2, SLC4A7, SLC7A11, SLIT3, SLITRK6, SMARCB1, SMARCC2, SMARCD1, SMC3, SMIM22, SMPDL3B, SNAI1, SNCA, SNED1, SNRK, SNRPA1, SOD1,
SOD2, SON, SOST, SOX11, SOX17, SOX2, SOX4, SOX7, SP1, SP3, SPAG6, SPATA20, SPATA33, SPC25, SPDEF, SQSTM1, SREBF2, SREK1IP1, SRF, SRM, SRP14, SSBP2, SSRP1, STAG2, STAT1,
STAT2, STAT3, STAT6, STAU1, STEAP1, STEAP1B, STEAP2, STEAP4, STK33, SUMO1, SUMO2, SUZ12, SYK, SYNCRIP, SYNE3, SYNE4, SYT16, SYT4, TAB3, TAF1, TAF1L, TAF7, TAL1, TARBP2, TARDBP,
TBC1D15, TBCA, TBK1, TBX15, TCEA3, TCF12, TCF3, TCF4, TCF7, TEKT1, TERT, TET1, TET2, TET3, TFAP2C, TFEB, TFF1, TFPI, TGFB1I1, TGFBI, TGM2, THOC1, THOC5, THRA, THRB,
THSD1, TIAM1, TIE1, TLL2, TLR2, TM6SF1, TMEM225, TMEM230, TMEM245, TMEM258, TNF, TNIK, TNKS, TOMM70, TOP2B, TOX3, TP53, TP53BP1, TP63, TPT1, TPT1P8, TRAF6, TRAPPC13, TRB, TRBC1,
TRBC2, TREM2, TRIM21, TRIM26, TRIM28, TRIM32, TRIM33, TRIP13, TRPM7, TSLIG3B, TSPAN13, TST, TTC5, TTN, TTR, TWIST2, TXNIP, TYK2, TYROBP, UBA52, UBB, UBE2E3, UBE3A, UBR5, UBXN10,
UPF1, UQCC3, USF1, USP18, USP41P, UTP20, VAMP7, VAPA, VCP, VDAC2, VDAC3, VDR, VGLL4, VIM, VPS36, WDR7, WDR93, WEE1, WHR1, WNT1, WT1, WTAP, XBP1, XIAP, YAP1,
YBX1, YBX3, YWHAZ, YY1, YY1AP1, YY2, ZBTB37, ZBTB38, ZDHHC7, ZFX, ZHX2, ZIC1, ZIC4, ZMPSTE24, ZNF148, ZNF207, ZNF217, ZNF395, ZNF750, ZNRF1, ZNRF2, ZWILCH, ZXDC
